# LINC02104

Organism: Homo sapiens
Source: Enrichr library lncHUB lncRNA Co-Expression
Set type: genes whose expression correlates most with the named gene across public RNA-seq samples
Resource: https://amp.pharm.mssm.edu/lnchub/

Genes (100):
- ABCA9 (ATP binding cassette subfamily A member 9)
- ACVRL1 (activin A receptor like type 1)
- ADAMTS5 (ADAM metallopeptidase with thrombospondin type 1 motif 5)
- AKR1B1 (aldo-keto reductase family 1 member B)
- ALKAL2 (ALK and LTK ligand 2)
- ANGPTL2 (angiopoietin like 2)
- ANKDD1A (ankyrin repeat and death domain containing 1A)
- ANO4 (anoctamin 4)
- ANXA5 (annexin A5)
- AP1M1 (adaptor related protein complex 1 subunit mu 1)
- AS3MT (arsenite methyltransferase)
- ASB4 (ankyrin repeat and SOCS box containing 4)
- BMP1 (bone morphogenetic protein 1)
- BORCS7-ASMT (BORCS7-ASMT readthrough (NMD candidate))
- C1QA (complement C1q A chain)
- C1QTNF2 (C1q and TNF related 2)
- C2CD2 (C2 calcium dependent domain containing 2)
- CALHM2 (calcium homeostasis modulator family member 2)
- CCDC69 (coiled-coil domain containing 69)
- CD209 (CD209 molecule)
- CD248 (CD248 molecule)
- CLEC3B (C-type lectin domain family 3 member B)
- COPZ2 (coat protein complex I subunit zeta 2)
- CYP11A1 (cytochrome P450 family 11 subfamily A member 1)
- CYP17A1 (cytochrome P450 family 17 subfamily A member 1)
- CYP21A2 (cytochrome P450 family 21 subfamily A member 2)
- DAB2 (DAB adaptor protein 2)
- DCN (decorin)
- DDR2 (discoidin domain receptor tyrosine kinase 2)
- DPT (dermatopontin)
- EBF1 (EBF transcription factor 1)
- EMILIN2 (elastin microfibril interfacer 2)
- EMP3 (epithelial membrane protein 3 (MAM blood group))
- EXOSC7 (exosome component 7)
- FAM114A1 (family with sequence similarity 114 member A1)
- FAM43B (family with sequence similarity 43 member B)
- FBN1 (fibrillin 1)
- FBXL7 (F-box and leucine rich repeat protein 7)
- FDXR (ferredoxin reductase)
- FKBP7 (FKBP prolyl isomerase 7)
- FOLR2 (folate receptor beta)
- FSTL1 (follistatin like 1)
- GBE1 (1,4-alpha-glucan branching enzyme 1)
- GFPT2 (glutamine--fructose-6-phosphate transaminase 2)
- GPX8 (glutathione peroxidase 8 (putative))
- GSTA3 (glutathione S-transferase alpha 3)
- HCRTR2 (hypocretin receptor 2)
- HSPA12B (heat shock protein family A (Hsp70) member 12B)
- HTRA3 (HtrA serine peptidase 3)
- IFFO1 (intermediate filament family orphan 1)
- IKBIP (IKBKB interacting protein)
- ITGA5 (integrin subunit alpha 5)
- JAZF1 (JAZF zinc finger 1)
- LAMA4 (laminin subunit alpha 4)
- LGALS1 (galectin 1)
- LONP1 (lon peptidase 1, mitochondrial)
- LOXL1 (lysyl oxidase like 1)
- LRRC17 (leucine rich repeat containing 17)
- LSP1 (lymphocyte specific protein 1)
- LYVE1 (lymphatic vessel endothelial hyaluronan receptor 1)
- MCOLN1 (mucolipin TRP cation channel 1)
- MEDAG (mesenteric estrogen dependent adipogenesis)
- MGARP (mitochondria localized glutamic acid rich protein)
- MS4A4A (membrane spanning 4-domains A4A)
- NPTX2 (neuronal pentraxin 2)
- OPN1SW (opsin 1, short wave sensitive)
- P3H1 (prolyl 3-hydroxylase 1)
- PCOLCE (procollagen C-endopeptidase enhancer)
- PELO (pelota mRNA surveillance and ribosome rescue factor)
- PLAC9 (placenta associated 9)
- PLBD2 (phospholipase B domain containing 2)
- PLEKHO2 (pleckstrin homology domain containing O2)
- PRKACA (protein kinase cAMP-activated catalytic subunit alpha)
- RAB3IL1 (RAB3A interacting protein like 1)
- RCN3 (reticulocalbin 3)
- RECK (reversion inducing cysteine rich protein with kazal motifs)
- RNF14 (ring finger protein 14)
- S1PR2 (sphingosine-1-phosphate receptor 2)
- SCARA5 (scavenger receptor class A member 5)
- SCARB1 (scavenger receptor class B member 1)
- SEMA6B (semaphorin 6B)
- SH3BP5 (SH3 domain binding protein 5)
- SMIM10 (small integral membrane protein 10)
- SNX21 (sorting nexin family member 21)
- SPMIP5 (sperm microtubule inner protein 5)
- SRPX (sushi repeat containing protein X-linked)
- STX2 (syntaxin 2)
- SYDE1 (synapse defective Rho GTPase activating protein 1)
- TAFA4 (TAFA chemokine like family member 4)
- TBXA2R (thromboxane A2 receptor)
- TCEAL9 (transcription elongation factor A like 9)
- TICAM2 (TIR domain containing adaptor molecule 2)
- TIMP2 (TIMP metallopeptidase inhibitor 2)
- TNXB (tenascin XB)
- TSPAN12 (tetraspanin 12)
- TWIST1 (twist family bHLH transcription factor 1)
- TWIST2 (twist family bHLH transcription factor 2)
- UBE2B (ubiquitin conjugating enzyme E2 B)
- VKORC1 (vitamin K epoxide reductase complex subunit 1)
- ZNF275 (zinc finger protein 275)
